5'-3' DNA helicase activity
Homo sapiens, Harmonizome dataset GO Molecular Function Annotations 2023

Catalysis of the unwinding of the DNA helix in the direction 5' to 3'. (Gene Ontology, GO_0043139)

Link: http://amigo.geneontology.org/amigo/term/GO:0043139
Set type: molecular function
Association: gene-molecular function associations from curated gene annotations
Measurement: association by literature curation

Genes (8):
DDX11, DNA2, ERCC2, HELB, IGHMBP2, MRPL36, PIF1, TWNK
